Organism: Mus musculus
Source: MSigDB 2026.2.Mm, Mammalian Phenotype Ontology

Members (5):
- Pdgfrb (platelet derived growth factor receptor, beta polypeptide)
- Apoe (apolipoprotein E)
- Lamc1 (laminin, gamma 1)
- Pdgfb (platelet derived growth factor subunit B)
- Notch2 (notch 2)

Gene set: MP_KIDNEY_MICROANEURYSM
focal dilation of arteriocapillary junctions in the kidney
Exact source: MP:0010451
